Gene list: Bone Marrow-L2-CD8 Effector 2
Species: Homo sapiens
Database: Enrichr library Azimuth 2023
Set type: marker genes of a cell type
Resource: https://azimuth.hubmapconsortium.org/

Genes (9):
KLRC2 TRGC2 CD3G FCRL6 S1PR5 PATL2 GZMH PRSS23 FGFBP2
